Organism: Mus musculus
Source: Gene Ontology annotations
Aspect: molecular function
Evidence codes: IDA direct assay; IEA electronic annotation; IGI genetic interaction; ISO sequence orthology; ISS sequence or structural similarity

Genes annotated directly (2):
- Dph1 (diphthamide biosynthesis 1): contributes to, IDA (part of protein histidyl modification to diphthamide) PMID:15485916; ISS | enables, IGI with UniProtKB:P40487 PMID:15485916; IEA
- Dph2 (DPH2 homolog): contributes to, IDA (part of protein histidyl modification to diphthamide) PMID:15485916; ISS | enables, IEA; ISO

GO term: 2-(3-amino-3-carboxypropyl)histidine synthase activity
Catalysis of the reaction S-adenosyl-L-methionine + L-histidine-[translation elongation factor 2] = S-methyl-5-thioadenosine + 2-[(3S)-3-amino-3-carboxypropyl]-L-histidine-[translation elongation factor 2].
Identifier: GO:0090560
Parent terms: is a transferase activity, transferring alkyl or aryl (other than methyl) groups
